# left ventricle (part 2 of 2)

Organism: Rattus norvegicus
Source: TISSUES (Jensen lab), experiments channel; confidence from 1 to 5
Aspect: BrendaTissueOBO

The ventricles are the two lower chambers of the heart. The left ventricle is the chamber that receives blood from the left atrium and pumps it out under high pressure to the body via the aorta.

Genes annotated directly: confidence 1, Cardiac proteome, continued:
Jmy, Fkbp2, Ecm1, Natd1, Calcrl, Lonp2, Ly6c, Arhgef2, Cwc15, Hba-a2, Rab12, Akr7a2, Zc3hc1, Pdcd1lg2, Syk, Chmp6, Wdr77, Cept1, Cd276, Ice1, Grk6, Col2a1, Xylb, Washc2c, Hmgn3,
Ctnnal1, Mapk7, Eif1ad, Pip5k1a, Ankrd40, Exosc4, Rcor1, Nanp, Gigyf1, Polr2b, Cmtm1, Atxn3, Mustn1, Itgav, Napg, Ube2g2, Psme3ip1, Tbx5, Dlg2, Dennd5a, Cst3, Lrrc58, Nrbp2, Dnaja1, A0A0G2JXB7_RAT,
Fer, Srgap2, H1f1, Nubp1, Dnaja2, Ipo9, Ctnnbip1, Orm1, Rit1, Aspn, Ggps1, Gpc4, Fam120a, Usp15, Map3k4, Hsbp1, Mycbp, Setd3, Uap1, Coxfa4l2, Btd, Fads3, Vwa5al1, Tmem87b, Coro7-2,
Myof, Nup155, Abracl, Hdhd5, 6430548M08Rikl, Hnrnph1, Ubtf, Brox, Rilpl2, Gimap8, Atg3, Atxn10, Etl4, Rab7a, Psph, Ccdc102a, Ndc80, Cyp20a1, Ubxn4, Cd163, Dnph1, Syngr2, H1f10, Nat10, Tmem41a,
Elmo2, Retreg1, C9orf72, L2hgdh, Mrpl16, Uprt, Trim3, Dctn2, F1M265_RAT, Entpd6, Pus7, Myl9, Gcsh, Ralgps2, Blmh, Mrpl41, Smad4, Dhrsx, Sh3pxd2a, Acap2, Ccnd2, Pdp2, MGC94199-2, Zfp598, Hmgb2-2,
Mettl2a, Gne, Pecr, Ppp1r3d, Actbl2, Rnf114, Eif4a1, Snx21, Vps26c, Uba7, Med20, Mid1, Cdadc1, Emb, Prpsap2, Pak2, Stk10, Wdr45b, Coq10b, Mrps9, Oxld1, Hsd11b1, Rwdd4, Clec16a, Nup85,
Tmem120a, Dnmt1, Strap, Ubfd1, Timm17b, Prpf31, Ptn, Rasd1, Sympk, Cpxm1, Abca8, Ranbp9, Fam76b, Commd1, Col18a1, Ints11, Pkml1, Nmnat1, Hspa2, Agps, Slc25a34, Bag5, Dcun1d2-2, Stard3, Slc25a1,
Col4a2, Slc41a3, Clec3b, Cyb5r1, Fgfr1, Cnnm3, Fgl2, Lamtor1, Ring1, Mrps16, Pik3r1, Spin1, Micu3, Snap25, Podxl, Dlc1, Osbpl11, Cdk19, Rbm4, Meis1, Psmd8, Vat1l, Pomgnt2, Fbxw11, Ctbs,
Ppib, Nup98, Ccdc50, Rexo2, Stk39, Alpl, Epb41l1, Hars2, Cuedc1, Vps37b, Pnp, Mcm4, Fus, Tmem256, Dipk2a, Cd36l1, Septin5, Vamp7, Asap2, Plgrkt, Strada, Traf7, Gtf3c4, Cdr2l, Zbtb1,
Cul7, Znfx1, Gask1b, Clic5, Nubpl, Golga7, Rnf25, Sugp2, Pcyt2, Dkc1, Surf2, Poll, Polr2h, Rbsn, Arcn1, Arln, Tmed7, M0RAD8_RAT, Araf, Mecp2, Gls, Asb2, Gpaa1, Rad52, Slc25a45,
Mrpl46, Aak1, Adcy10, Treml1, Hspa13, Tp53bp1, Rbm25l1, Atg10, Hoga1, Mettl17, Masp2, Cfi, Dpagt1, Celf1, Saraf, Rars1, Vps26b, Pf4, Gtf2e2, D3ZEN2_RAT, Mrpl34, Rela, Cd68, Aldh16a1, Med11,
Atf7, Nsdhl, Denr, Rpia, ENSRNOP00000067532, Gba2, Ca8, Smyd5, Dmac1, Rbm20, Uvrag, Cacybp, Cdc27, Arhgap29, Syngr3, Yes1, Zc3h13, Mgrn1, C5h1orf50, Zbtb20, Mt1a, App, Ptbp2, Hectd1, Stx6,
Tsc22d3, Wdr26, Tor1a, Itgb2, Abraxas2, Cpa3, Npepl1, Gipc3, Ptpn9, Ifi35, Bicd2, Ncdn, D3ZEK2_RAT, Sncb, Atp6v1e1, Cpne6, Ndufaf7, Clasp2, Larp4b, Rprd1b, D3ZX87_RAT, Pex5l, Gpm6a, Ndufaf8, Vmp1,
Gpx4, Paip1, Tomm7, Ctnna2, Engase, Pten, Cdc34, Fam98a, Gstt2, Jak2, Ap3s2, Tmem38a, Stx5, Rcn2, Scn9a, Tcerg1, Trip11, Ebag9, Scaf8, Hlcs, Nin, Cnot11, Aftph, Cpox, Gas1,
Gigyf2, Gja1, Pcbp3, S1pr1, Pex2, Fbxo21, Gphn, Ccdc90b, F1LVN3_RAT, Cfap20, Fuca1, Spats2, Tfg, Dbn1, Cox15, Oas1b, Bst2, Dhx57, Kcnj11, Mxra7, Wtap, Sarnp, Tapbpl, Jagn1, Eif3j,
Arhgap44, Tubb4a, Gtf2f2, Rnf126, Lamtor5, Helb, F1M861_RAT, Pithd1, Gart, Ifitm2, Rab29, Prkcsh, Cd302, Ergic1, Cmpk2, Nme1, Tbxas1, Fhod3, Ate1, Ears2, Prph, F1M3E9_RAT, A2m, Mfap2, Sec13,
Tmem115, Cdk5rap3, Apip, Lta4h, Abcg3l1, C6, Ogfod3, Pqbp1, Slc12a2, Chn1, Nrip2, Pxdn, Lmnb2, Cnksr1, Srsf1, Rpl27, Mfap5, Kiaa0319l, Cd1d1, Bcs1l, Lix1l, Ddx19a, Pip4k2a, Jmjd1c, Impa2,
Rpl30, H2az2, Mapre1, Afg3l1, Cnot1, Lpin1, C12h12orf43, Pms1, Dnase1l1, Apmap, Crebbp, Pelo, Fhip2b, Lrrc17, Magt1, Atp2b2, Sec14l2, Ythdc2, Hnrnpr, St7, Xrn2, Msln, Trnau1ap, Itgb1bp1, Sp100,
Kcnj2, Capn5, Lamp1, Hdac1, Daam2, Rnh1, Abce1, Nelfa, Mcee, Aadat, Scrn3, Bpnt1, Tex264, Adpgk, Tubgcp6, Tbc1d8, Adgrf5, Rad23a, Xpnpep1, Mfn1, Epb41, Dock5, Exoc3, Hspa14, Parp1,
Hdac7, Cdc42ep4, Dusp22, Smim8, Ppid, Ttc39c, Ddx18, Fbxo40, F1MAE7_RAT, Rps15a, Atf7ip, Eif4enif1, Cd9, Phkb, Nucleolin, Slc25a22, Urm1, Usp19, Art4, Far1, Higd1c, Lrig1, Prps1, Ptcd2, Eral1,
Tardbp, Ssr3, ENSRNOP00000066904, Polr2c, Xaf1, Cdc42bpa, Abtb2, Tnpo1, Mtx3, Sergef, Slc30a5, Irag1, Mlst8, Slc30a9, Cadm1, Nup35, Setdb1, A0A0G2JZV7_RAT, Xpo4, Arl5a, S100a6, Pigs, Commd8, Lman1, Ddx56,
Usp48, Fam13c, Tamm41, Nid2, Eva1b, Plscr3, Adss2, Gatm, Lage3, Ap3b2, Ipo5, Slc22a3, Rb1cc1, Ints7, Fabp5, Stub1, Dnajc10, Eif2b3, Lhfpl2, Trim65, Ddx39b, Hspb8, Matn2, Zhx3, Zfpl1,
Sf3a1, Cstf2, Maco1, Arpp19, Mul1, Yipf5, Cul2, Sphkap, Pgrmc1, Fpgt, Copz1, Atg9a, C2cd2, Tomm34, Chchd2l2, Slc25a29, Steap3, Nup153, Cald1, Sec23a, Camk2d, Tom1l2, Tmed4, Ces2b, Ppp2r5d,
Esrrg, Ap2a2, Sbds, Nfs1, Sytl4, Sgpl1, Afap1, Pbdc1, Polr2e, Hspbp1, Git2, Gtpbp3, Dpt, Tnfaip8, Ddost, Tap2, Rbp4, Kif2a, Rprd1a, Slc25a42, Fbxo7, Q7TP34_RAT, Nckap1, Grb2, Hspa4l,
Cast, Chmp5, Aldh1l2, Atp1b3, Plcb4, Plxnb1, Cx3cl1, Acbd5, Krt8, Ppp2ca, Efhd1, Lyn, Crip1, Fbln5, Cryl1, C4a, Edf1, Iscu, Tbl1xr1, Isca2, S100a11, Itgb3, Oxsr1, Q7TQ77_RAT, Usp4,
Lum, Ctf1, Oard1, Phyh, Magi3, Optn, Foxj3, Rdx, Copb1, Mtmr10, Sec23b, C20h6orf136, Carhsp1, Pigu, Mrm2, Tbc1d22a, Eif5a2, Myh7b, Gramd2b, Lmf1, Lgals8, Slc7a6os, Mavs, Clptm1, Gfpt2,
Myo18b, Snx9, Fam20b, Rap1a, Exog, Klc2, Ankrd26, Gmppb, Ptk2b, Ogt, Med1, Ambp, Nefl, Mrpl19, Alg11, Sufu, Srsf9, Mtmr14, P2rx5, Mthfd2l, Ttc27, Ptges3, Wdr47, Srp72, Cacfd1,
Farsa, Usp2, Spcs1, Osbpl9, Mcm7, A0A0G2JZN1_RAT, Plac8, Ctbp2, Svip, Sf3b4, Msantd4, Hint3, Pgm3, Pum2, Pkn1, Rhbdf1, Rab21, Mical3, Ptpra, Slc27a4, Plekha5, L3hypdh, Rbm15, Zfyve19, Lias,
Abraxas1, Serpinf2, Ap2s1, Pes1, Adamts1, Tbc1d22b, Zfp37-ps1, Traf5, Cmtr1, Carm1, Gata6, Pdha1, Unc119, Itpa, Srrt, Bmp10, Eif2b1, Xxylt1, Pip5k1c, Arb2a, Antxr2, Slc25a36, Mindy2, Coq8b, Ncbp1,
Casp2, Las1l, Tgfbi, Igbp1, Ark2n, Dusp28, Plek2, Fuom, Gtf3c3, Tspan9, Insr, Rpl22, Cacna1c, Vsig10, Scarb2, Tapbp, Tpm2, Lpp, Man2b1, Numbl, Mtmr2, Nasp, Qng1, Tut4, Kpna1,
Cdk2, Med9, Zcchc8, Itga3, Sh3bgr, Aldh3a2, Rida, Dmac2l, Parp11, Dapk3, Sh2b1, Rpl27al3, Llgl2, Cops7b, Trak1, Cyb5r4, Stx17, Tom1l1, Tecr, Adarb1, Ubac2, Efnb1, Rab14, Elp1, Ciao3,
Mrps33, Taf7, Smarcd1, Galns, Smchd1, Plscr1, Rpl14, Abhd10, Agpat3, Manf, Plxnd1, Gak, Stat5a, Tns2, Spcs2, Mcur1, Myoz2, Uqcc6, M0RCU0_RAT, Cetn2, Pgs1, Rock1, Psmd3, Snx2, Eif4a3,
Kiaa1191, Nup58, Avl9, Ncoa5, Orc1, Rps10, Cfap69, Cdc123, Lsm5, Calcoco1, Casp1, Raver1, Exoc6b, Mapkap1, Rad21, Ppp1r3a, Cd82, Tyw3, Mlf2, Sec23ip, Timcc, Tes, Atp9b, Plekhb2, A0A0G2K099_RAT,
Enpp3, Prkag2, Mpzl1, Plaa, Smug1, Dnajc15, Cep131, Gpc1, Arsa, Ube2d3, KACB_RAT, Rint1, Cstf1, Sort1, Psd3, Dpy30, Med23, Plin3, Pitpnm2, Cpsf3, Txndc15, Phpt1, Erp44, Nkx2-5, Vps35,
Ccdc51, Cyp4f6, Gale, Mrpl22, Krt82, Pdlim7, Ltbp4, Apol9a, Dnajc8, Ulk1, Fto, Entpd2, Naga, C19h19orf53, Bdh2, Tcea1, Fam3a, Gbp5, Cacul1, Rnf20, Epb42, Gan, Masp1, Maf1, Zranb2,
Pcdh1, Fsd1l, Tnpo2, Fem1a, Nars1, Tgm1, Pc, Polr1c, Lysmd1, Acaa1a, Snu13-ps5, Ddo, Pdcd2, Csrp2, Zmym2, Olr1, Tsen15, Apoa2, Foxo3, Tbrg4, Vta1, Khnyn, Sec31a, Rgs10, Ufm1,
Slirp, Kif3b, Emc1, Itsn2, Bckdk, Tollip, Trub2, C8b, Naa50, Nr1d1, Sncg, Ypel5, Ces1c, Gng10, Odr4, Mat2b, Rpl15, Snupn, Swi5, C1h19orf47, Otub1, Tmem126a, Cdc42se2, Coro7, Tmem259,
Gtpbp8, Mcf2l, Ampd2, Slc38a10, Lig4, Anp32a, Ccdc93, Asph, Tmcc2, Mov10, Rem1, Lrrc8d, Ddrgk1, Phax, Cryz, Paqr9, Vamp3, Tead1, Trappc13, ENSRNOP00000070960, Mgp, Thop1, M0R4Z4_RAT, Chchd7, Ank3,
Cplx2, Urod, Sart3, Crp, Trim35, Adk, Wwc3, Tenm4, Cdnf, Tecpr1, Prkn, Zc2hc1a, Htt, Cand2, Txnl1, Polg2, Sf3b5, Pgp, Tbc1d2b, Faahl, Ampd1, Abtb1, Ston1, Ubr4, Msrb3,
Psmc6, ENSRNOP00000060200, Foxo1, Atp1b2, Rgl2, mt-Co3, Fhl3, Slc25a51, Rbck1, Prkci, Klhl7, Zc3h15, Prpf3, Itgal, Psmb1, Nup54, Bid, Mvb12a, Airim, Rasa1, Ece1, Gstt1, Mphosph6, Smc3, C1qtnf2,
Pla2g6, Micu1, Pgm2l1, Pias2, Gtf3c1, Naa15, Ppp1r2, Ssr1, Kpna6, Pycr3, Shoc2, Cox20, Zswim8, Nudt14, Fhip1b, Ltn1, Heph, Ankub1, Thnsl2, Cep170, Tomm22, Mrc2, Mxra8, Serhl2, Ilf2,
Inf2, Nt5c, Ngly1, Sec61g, Pxn, Snrpa1, Hcls1, Ckap5, Glyr1, Deup1, Comtd1, Smtn, Dnajc25, Dsc2, Rnf31, Map2k7, Ecscr, Znrf1, Maip1, Ehhadh, Fbll1, Dap3, Ipo7, Tomm40l, ENSRNOP00000067859,
Smarcc1, Mims1, Nup210, Cyp4b1, Capg, Gng11, Serf2, Gna11, Pnpla6, Stn1, Apom, Tmem100, Ppp2r5a, Pabpc1, Lrrk2, Mettl27, Lgmn, Csf1r, Pln, Adnp, Socs2, Colgalt1, F1M195_RAT, Jmjd7, Lrrc20,
Cybc1, Adm, Col15a1, Impg1, Pcid2, Btf3, Borcs7, Sgta, Dym, Hdac6-2, Sepsecs, Fam3c, Lifr, Wdr59, Pdcd5-2, Rptn, Abca8a, Rrp12, Lsm8, Ralbp1, Pdcl3, Pygl, Bin3, Rab1a, R3hdm2,
Lgals9, Gbe1, Mtmr1, Ppp2r5e, Ube2m, Tppp3, Lxn, Ppt2, Srf, Fxyd6, Atp2a3, Ptpn1, Fam169a, Rcan1, Rp2, Brcc3, Coq10a, Aamdc, Pnkd, Phospho1, Tmtc3, Srpk2, Rab3a, Degs1, Map4k2,
Slc30a1, Pabpc4, Celf2, Pex1, Pex39, Diaph1, Mrps24, Abcc9, LOC100912375, Sfpq, Atp6v0a1, Snx6, Smc4, Dync2h1, Adam10, Rps12l1, Pdgfra, Trip12, Gpd2, Zfp787, Cox7a2l, Micos10, Myh11, Lamb2, Gk,
Slc45a4, Myl12a, Pik3cb, Mpi, C1h19orf33, Traf6, Prdx4, Rps6kb1, Aldh18a1-2, Dvl3, Scaf11, Rtraf, Usp14, Mrps30, Efhd2, Calhm2, Rab2b, Ss18, Wrnip1, Fat1, C19h1orf198, Rasip1, Slc9a8, Pcyox1, Nadk,
Reck, Eif4e3, Slk, Ptk7, Gtf3c2, Casp6, Clec10a, Sfxn4, Rpp30, Synj2, Edc3, Polr3f, Mef2c, Exoc5, Slc15a4, Nup214, Krt7, Mob1a, Lyrm4, Rnls, Phka1, M0R692_RAT, Smarcb1, Abi1, Pkia,
Gna13, Gps1, Lims1, Mapk8ip3, Mtcl1, Wbp11-2, Fundc2, Lamtor4, Mpo, Dcaf8, Pls3, Rgn, Fxyd2, Dctn3, Dab2, Rbx1, Snd1, Ubxn1, Glipr2, Fam120b, Lipe, Cpped1, Bst1, Akap7, Clasp1,
RT1-CE16, Exosc2, Scgb1a1, Tmem141, Ppil4, Dhrs7l1, Mink1, Gstm2, Pltp, Eepd1, Copa, Zbtb7a, Rad50, Gucy1a2, Ptpn21, Trappc2b, Dpy19l1, Neurl2, Tuba1c, Npy, Coro1b, Pnkp, Lpl, Ube2j1, Cd274,
Rbm39, Ccdc6, Efnb3, Fbxl17, Atg101, Gatd1, Pds5a, Il1rap, C1qtnf3, Rpl23, Iws1, Stx18, Arpc1b, LOC103689964, Aldh3b1, Tcp11l2, Reps2, Slc7a5, Cdc5l, Dph5, Gng12, Abhd4, Eif3l, Tmem242, Ripk2,
Efl1, Map4k4, Uckl1, Cd2ap, Rsl1d1, Bcl7b, Alcam, Ttc1, Rps16, Rap2c, Tpsab1, Meaf6, Palmd, Cutc, Mtus2, Crlf3, Plcd1, Cln6, Syngr1, Arpc4, Card19, Spr, Scai, Ankmy2, Nans,
Adcy6, Nsun4, Tsfm, Vac14, Arfgap1, Adi1, Lgals3bp, Hacd1, Cmtm4, Lima1, Nt5c3b, Atp1a3, Dnajc3, Xpnpep3, Chid1, Shmt1, Naa38, Pnpo, Afap1l2, Pafah1b2, Slc37a1, Larp4, Ace, Nemf, Reep6,
Penk, Carmil1, Vps33a, Gaa, Papss2, Myl12b, Tek, Tmem160, Srm, Stk25, Hnrnpll, Tbc1d17, Ube2d1, Ythdf1, Gimap1, Washc3, Pigw, Ppcdc-2, Fam114a1, Apobec2, C11h3orf38, Ighmbp2, Man1a2, Gng2, Fkbp4,
Anpep, Esyt1, Tmt1a, Synj1, Csnk1g3, Pdcd10, Zng1a, Ppp2r3a, Ero1b, Tox4, Blvra, Inip, Fam53c, Tial1, Dctn5, Ube2i, Mlx, Timmdc1, Nup93, Thoc1, Flnb, Inpp5j, Hdac4, Purb, Golm1,
Mepce, Epb41l3, Arsk, Map2k1, Rdh10, Pcyt1a, Lactb2, Npm3, Ywhaq, Aarsd1, Rrad, C10h17orf75, Adissp, F1LWD0_RAT, Ikbkg, Septin2, Zbtb45, Gnl1, Stk16, Sp1, Rcbtb2, Ascc3, Stab1, Plvap, Krit1,
Cdk5rap1, Xrn1, R3hcc1, Ppp1r14b, Ncor2, Vamp1, Pfas, Utrn, Hspa12b, Man1c1, Gfod1, Pum1, Gbp1, Arhgef11, Eea1, Mif4gd, Lbh, Plcb1, Zfand6, Lrrc40, Actl6a, Cpne4, Rab5if, Casp9, Cibar1,
Hps6, Snx30, Sec24b, Mrps14, Spink8, Ptprb, Gcn1, Rbfa, Iars1, Emilin1, Phospho2, Capza2, Mnat1, Lsm14a, Mrpl28, Tm9sf4, Ccdc134, Ppm1k, Ruvbl2, Krtcap2, C4bpb, Psmd6, Ap2b1, Polr3a, Amacr,
Pank2, Gcc2, Dhps, Ppp1r8, Clstn2, Asb12, Lrrc1, Amz2, Itga1, Hacd3, Coasy, Eefsec, Kyat3, Sorbs3, Scyl2, Pde4b, Ppwd1, Slc4a2, Itpr1, Cemip2, Nppc, Cpne8, Mrc1, Sarm1, Dpp7,
Camlg, Tmem50b, Osbpl8, Amd1, Pelp1, Nfyc, Rab27b, Exosc5, Egflam, Tbc1d5, Rtn2, Zer1, Sec22a, Pex14, Tfb1m, Aldh1a2, Ccnd3, Pom121, Tor1b, Zfand5, Nol3, Tab2, Arpc5l, Homer2, Chmp4b,
Necap2, Rcn3, Cnp, Plpbp, Iqcb1, Cops3, Hao2, Bms1, Clns1a, Lsm2, Vamp8, Recql, Snx8, Cd74, Vps53, Ralgapa1, C6h14orf180, Git1, Ocrl, Slc33a1, Ubqln2, Mrps31, Sec16a, Gsta3l1, Rps29-ps15,
Tfcp2, Uchl3-ps1, Armc10, Iba57, Elp6, Acy3, Hdlbp, Ufsp1, Thtpa, Col6a2, Sync, Prpf4, Akap8l, Unk, Afap1l1, Camsap1, Syne3, Fgf12, Kdsr, Cdk16, C9, Cnep1r1, Rpp38, Arih2, Gatad2b,
Prnp, D3ZPV5_RAT, Cgnl1, Cope, Ppil3, Ptgs1, Gnao1, Il16, Trnt1, Gnas-2, Fcna, Ddx25, Rabggta, Dusp12, Akap13, Syp, Zfp143, Cwf19l1, Elp4-ps1, Slc3a2, Plpp3, Akr1c14, Mturn, Pik3c3, Map1lc3a,
Card6, Wbp2, Eef1b2, Adck1, Eif2b4, Idi1, Osbpl3, Dhx58, Stim1, Impdh1, Abi2, Cog8, Rps28, Ndufaf5, Trappc6b, Ndufaf6, Mrgbp, Klhl9, Nxn, Endog, Tcirg1, Pdap1, Oma1, Tmx2, Nt5m,
Ufd1, Mylk, Twf2, Epn1, Stard9, Tmem43, Htra1, Ubtd1, Rbbp7, Fbxl22, Chmp1b2, Anapc1, Kyat1, Gsdmd, S100a9, Tulp3, Septin8, Mus81, Gp1bb, Cfap298, Tns3, Tgm2, Slc25a25, Jcad, Pmm2,
Foxred1, Prepl, Rilpl1, Hdgfl2, Rab2a, Rpl10a, Maged1, Atad3a, Rps18l1, Usp9x, Btf3l4, Smarca2, Mgst3, Apoc4, Atg2a, Mcm3, Pklr, Atpaf2, Klhl24, Lztfl1, Chkb, Fbp2, Abhd16a, Mrpl35, Rlig1,
Borcs5, Ube2v2, Wdr33, Dpm3, Ap3b1, Nup205, Ebpl, Ppp1r11, Khsrp, Rpe, Cacna2d1, Csnk1d, Bmp2k, LOC100360087, Mpped2, Tm2d2, Fkbp9, Mybphl, Loxl1, Ap3d1, Mon2, Dnajc21, Dynlt1, Mrps25, Vrk1,
Nup62, Rpl9-ps31, Nectin2, Lrrfip1, Use1, Rab11fip2, Srp14, Eny2, Prpf40a, Vnn3, Pla2g4a, Rtf1, Rpl35, Sdhaf3, Dync1li2, Fam149a, Vars2, Erlin1, Hbe2, Cnst, Zwint, Bbs1, Nme7, Lyrm1, Gnai1,
Ddi2, Ifih1, Serbp1, Kpna4, Neu3, Ssr4, Ctsc, Parp10, Ccdc186, Crocc, Trdn, Trappc2, Ccnt1, Sfr1, Dgkz, Mrpl57, Ppl, Stam, Ndc1, Sh3pxd2b, Rpa3, Psma3, Yap1, Mon1b, Sowahc,
Tspan8, Rnase4, Man2c1, Plek, Ppdpf, Irgq, Sh3bp4, Qars1, Rabl6, Mtrr, Gpr83, Haao, Ccdc28a, Itga7, Gtpbp4, Bcl2l13, Tbc1d8b, Scn2a, Mblac2, Gcat, Psmd13, Dynll1, Pon2, Vps4b, Pdxdc1,
Upf1, Snap23, Ube4b, Sspn, Wdr6, Cwc22, Lnx2, Sp9, Bloc1s2, Bola2, Abhd6, Phactr4, Tmem134, Synj2bp, Mnmip1, Krt18, Rassf3, Pnpla4, Parl, Hdhd2, Icam2, Chmp1a, Ugt1a1, Rabggtb, Snrpc,
Atp6v0d1, Pin4, Aif1l, Dusp3, Arpc3, Strip2, Rbpj, Snrpa, Keap1, Apoo, Tusc3, Cfap65, Strn3, Irs1, Entpd5, Plscr4, Parp3, Tigar, Mbnl1, Stxbp2, Fn3krp, Th, Bccip, C1qa, Cpne3,
Ppil1, Xirp2, Wbp4, Ppm1b, Lysmd3, Rab4b, Dis3l2, Borcs6, Pym1, Fmod, Armc8, Dpp8, Pah, Anxa4, Nceh1, Cbfb, Anapc5, Mapk1, D3ZA49_RAT, Cops6, Nfix, Fkbp14, Rpl7l1, Por, Aldh8a1,
Cd59b, Cybb, Ociad2, Steap4, Tpd52l1, Tab1, Faf1, Pcdh7, Mrpl17, Tmem214, Ccdc88a, Lpgat1, Pdrg1, Etfrf1, Higd2a, Xpo7, Aip, Cdk9, Ctnna3, Ormdl2, Sf3b6, Uap1l1, Pip4k2b, Shb, Tmed3,
LOC259246-2, Pdf, Shroom4, rCG_34378, Fam89b, Sparc, Slc35a3, Ddx50, Wdsub1, Ank1, Rpl38-ps2, Luzp1, Acsl5, Usp11, Gramd4, Dynll2, Arap3, Triobp, Lzts1, Fkbp10, Ccdc22, Mrps34, Sh3bgrl3, Foxk1, Cmtm3,
Septin10, Wdr41, Atxn7, Ppp1r12c, Cd109, F8a1, Rraga, Actr1b, Cyb5a, Sqor, Atp6v1g1, Smyd2, Hmgcs2, Ctsl, Fhip2a, Usp5, Ccdc12, Ppm1h, Psmb9, Srsf5, Casp8, Phldb2, Gprin3, Fggy, Hnrnpul1,
Commd10, Adgrl2, Nisch, Dph6, Slc22a23, Erbin, Terf2ip, Arpc5, Dhrs9, Dus4l, Rmc1, Pacs2, Gsk3a, Gucy1b1, Dmxl2, Npm1, Ndufaf4, Csnk1g1, Pfkl, C13h2orf76, Coq4, Tmod1, Raf1, Sv2c, Pck1,
Bpi, Mrpl11, Cpe, Ranbp1, Eif4g2, Nars2, Dph2, Babam2, Mto1, Ankrd52, Tmem258b, Hspa1a, Dnm3, Tacc2, Sdhaf4, Ncf1, Atp12a, Emc4, Trak2, Abcb6, Uaca, Nmt1, Chtopl1, Ubr1, Lbr,
Scly, Slc25a30, Chchd1, F1M7L9_RAT, Fundc1, Plekha2, Braf, Prkca, Kdm3b, Dcaf5, Hmox1, Gapdhs, Snrnp200, Gsk3b, Efr3a, Agap1, Ascc1, Eif4h, Tspan2, S100a8, Ostf1, LOC100909593, Cidea, Ndor1, Pnpla7,
Angptl3, Slc9a1, Rab6b, Ptrh2, Tstd3, Hnrnpc, Pdzd11, Lgals5, Uqcc2, Flot2, Nenf, Dut, Smim12, Vamp5, Rabgef1, Plxdc2, Spp2, Tmem177, Pon3, Acbd4, Zfp39, Tbc1d4, Ano6, Rhob, Pmpcb,
Gorasp1, Stom, Arfip1, Tp53i11, Emilin2, Akt1, Skic2, Ufsp2, Eif1a, Wdr43, Bltp3a, Prxl2b, Npl, Cavin3, Ralgapa2, Klkb1, Zfp512, Uqcc4, A0A0G2JY70_RAT, Plekhf1, Pls1, Lrp2, Ciao1, Igtp, Rbl2,
Ubqln4, Ap1b1, Aaas, C16h10orf71, Plxna1, Lrrc8a, Ptprj, Cd2bp2, Tra2a, Atp6v1d, Vps25, Exosc9, Fbxo4, Cwc27, Arf4, Rbks, Ociad1, Dcbld2, Eif2b5, Mob2, Cd81, Pnn, Acp6, Cd99l2, RT1-Bb,
Strn4, Tsen34, Naalad2, Hdhd3, Ppp1r13b, Irgm, Styxl2, E2f4, Bpgm, Eln, Gbp6, Zc3h12a, Nfia, Ide, Nop10, Sqstm1, Plxdc1, Ptpn23, Igfbp7, Sntb2, Nudt10-2, Tnik, Fndc3b, F11, Wdr18,
Vcam1, Rabep2, Pdcd6, Cgref1, Cct6b, Vps35l, Zeb2, Sec11a, P4ha1, Sec61a1, Yif1a, Cdkn1b, Nedd4, M0R789_RAT, Trip6, Lactb, Timm8a2, Sptb, Tprkb-2, Mme, Tpp1, Slc9a6, Gtf2i, Cherp, Ethe1,
D4A201_RAT, Plcg2, Cygb, Fbn1, Txlna, Letmd1, Banf1, Fam50a, Col14a1, Pigk, Ybx2, Rpl34, Trmt1, Lrrc57, Anapc2, Dock6, Mrps15, Api5, Shtn1, Tmed9, Tafazzin, Hsdl1, RT1-Da, Pag1, Mff,
Pick1, Afdn, Tkt, Ccar2, Atp2b1, Aknad1, Isca1, Plbd2, Fyco1, Prpf8, Rpl13, Tslig2, Mst1r, Akr1b10, Nono, Rps20-ps11, Atg16l1, Tlk2, Neo1, Maged2, Phf24, Map3k7, Lrch1, Vma22, Pin1,
Cox10, Nup133, Ap1s2, Nup160, Syncrip, Srsf7, Ankle2, Cspg4, Enpp5, Nhp2, Pip4k2c, Bloc1s6, Dpp9, Iqgap1, Rabif, Rxrb, Hapln1, Glg1, Tubb6, Mrpl21, Ahsp, Rbm26, F1M1P0_RAT, Gnpda2, Lemd3,
Nme4, Txndc9, Stxbp5, Ilkap, Yars1, Herc4, Cmbl, Mknk1, Ppp3cb, Rwdd1, Tsg101, Ttc39b, Vwf, Nsfl1c, Cnot9, Agpat5, Trappc3, Polb, Pbx1, Sumo1, Itgb4, Atl1, Fnta, Sdr39u1, Agtpbp1,
Jpt2, Sars2, Rab33b, Thap4, Snw1, Cfb, D4ACX1_RAT, Schip1, Hbs1l, Kpna5, Rusf1, Polr2i, Ca5b, Wdr24, Abhd11, Map7, Vil1, Faim, Ube2k, Stt3b, Atp23, Dhx29, Selenot, Lyrm9, Kifbp,
Serpina3m, Nr3c1-2, E9PU78_RAT, M0R5W6_RAT, Fblim1, Bsdc1, Lancl2, Csnk2a1, Nop56, Spg7, Sumf1, Coxfa4l3, Maea, Aktip, Prxl2a, Rmnd1, Eml2, Coa8, Nqo2, Tpk1, Man2a1, Clec14a, Abhd5, Nppa, Vav2,
Snrpn, Numa1, Fmc1, Serinc3, Ppt1, Cox7b, Pggt1b, Copg1, Prpf4b, Arrb2, Galk2, Rsrc2, Usp47, Calb1, Chek1, Hddc2, Tomm20, Slc4a1ap, Nup107, Myadm, Elmod2, Gltp, Rps5, Dnaja4, Glod5,
Jph1, Mrpl50, Mvb12b, Hdgf, Ada, Inpp5f, Yrdc, Fem1c, Sbf1, Gnb1, Srsf6, Ighm, Naa35, Qtgal, Usp25, Samd4a, Aqr, Acp1, Exosc1, Lman2, Lysmd2, Lrsam1, Pnpla2, Lyz2, Mrpl38,
Msi2, Cdv3, Htra3, Gpkow, Wwox, Cd151, Dstl1, Ogfod2, Slc25a35, Gp5, Thnsl1, Eif1b, C1qtnf7, Abhd1, Septin3, Sltm, Col3a1, Stard8, Grcc10, Cpq, Fam174b, Arhgef6, Specc1l, Ap1ar, Dgat1,
Sh3gl1, Ngp, Abi3, Lypla2, Mrpl9, Rmdn3, Ifitm1, Rapgef2, Dnm1, Tmod3, Map1s, Ctsb, Rab6a, Fam98c, Mrpl51, Spag9, Pawr, Gfer, Dido1, Zyg11a, Exosc10, Gm2a, Pm20d1, Drap1, Gpd1l,
Rpl3, Mrps17, Nadk2, Smim26, Chm, Ptpn6, Smad1, Cndp1, Ube2v1, Cadm2, Ttr, Snx1, Cnih4, C3h9orf78, Isoc2b, Atp2a1, Zmym3, Ggcx, B2m, Afg2a, Shroom3, Hic1, Relch, Dguok, Tpcn1,
Pgrmc2, Eps15, Mat2a, Isy1, Hdlbpl2, Slc28a2, Guf1, Akr1b7, Znrd2, Bfar, Smap2, Khdrbs3, Becn1, Ppox, Ganc, Hat1, Cep192, Metap1, Mrps26, Rbmx, Tmf1, Taf4, Ints3, Thumpd1, Ltbp3,
D4A315_RAT, Drg2, Srgn, Lgals3, Psme2, Cltb, Cxadr, Mthfr, Ptpmt1, Pde4dip, Nipsnap3b, Rmnd5a, Cab39l, Parp14, Sike1, Fryl, Gsta1, Rasa3, Uqcc3, Gngt2, Nudcd2, Clint1, Amdhd2, Sdhd, Stard7,
Gnai2, Pigy, Psmf1, Lrch3, Phkg1, Pgm2, Gpsm3, Abhd12, Rnf214, Ero1a, Dcph1, Paxbp1, Miga2, Taok2, LOC100909833, Ogfr, Rig1, Loxhd1, Brix1, Pcbp2, Cc2d1a, Mettl3, Fbxw17, Gnb4, Galnt5,
Apaf1, Dennd3, Stat2, Galm, Prpf40b, Czib, Herc2, Rbp1, Prpf39, Pld1, Acly, Rrn3, Rae1, Ggh, Lamtor3, Vps18, Mia2, Map1lc3b, Kif13a, Mark2, Rras, Ptprm, Slc25a19, Plpp6, Parm1,
Hif1an, Gstt3, Crot, Hypk, Rpl24, Tmem126b, Usp38, Chmp7, Rps6kb2, Sipa1, Acot8, Dennd1a, Wars2, Clcn7, Ppig, Naxe, Tpd52, Rab8b, Pcnx2, Dhodh, Macroh2a1, Dennd2b, H1f5, Msh6, Ppp1r7,
Wasf2, LOC100912030, Coprs, Clec4f, Bloc1s1, Apob, Ppp1r12b, Ferry3, Cadm3, Magoh, Ssu72, Ablim2, Aars2, Mrps18a, Ndufa1, Plcd3, Rrbp1, Nudt16l1, Yif1b, Ddb1, Tbc1d10b, Zfx, Myo6, C10h5orf15, Rbm22,
Tmem87a, Pdss2, Eif2s3, Tspan14, Iars2, Appl1, Taf10, Cfap58, Ppcs, Sh3kbp1, Gpsm1, Wipi2, Nudt2, Tmco1, Acsm3, Glyctk, Mtpn, Prune2, Myo18a, Ppp6r2, Spag17, Sdf2l1, Nr2c2

Genes annotated directly: confidence 3, Cardiac proteome (112):
- Phb2 (prohibitin 2)
- Pgam2 (phosphoglycerate mutase 2)
- Pcca (propionyl-CoA carboxylase subunit alpha)
- Cox7a2 (cytochrome c oxidase subunit 7A2)
- Ndrg2 (NDRG family member 2)
- Myl3 (myosin light chain 3)
- Ndufv2 (NADH:ubiquinone oxidoreductase core subunit V2)
- Gpi (glucose-6-phosphate isomerase)
- Hspb6 (heat shock protein family B (small) member 6)
- mt-Co2 (cytochrome c oxidase II, mitochondrial)
- ENSRNOP00000048883
- Cox6b1 (cytochrome c oxidase subunit 6B1)
- Sptan1 (spectrin, alpha, non-erythrocytic 1)
- Atp5pd (ATP synthase peripheral stalk subunit d)
- Crat (carnitine O-acetyltransferase)
- Acss1 (acyl-CoA synthetase short-chain family member 1)
- Hbb-b1 (hemoglobin, beta adult major chain)
- Ldb3 (LIM domain binding 3)
- Coxfa4 (cytochrome c oxidase associated subunit FA4)
- Acot2 (acyl-CoA thioesterase 2)
- Cisd1 (CDGSH iron sulfur domain 1)
- Atp1a2 (ATPase Na+/K+ transporting subunit alpha 2)
- Decr1 (2,4-dienoyl-CoA reductase 1)
- Atp5mg (ATP synthase membrane subunit G)
- Cavin1 (caveolae associated protein 1)
- Acads (acyl-CoA dehydrogenase short chain)
- Cox5a (cytochrome c oxidase subunit 5A)
- Cox4i1 (cytochrome c oxidase subunit 4i1)
- Tln1 (talin 1)
- Idh3b (isocitrate dehydrogenase (NAD(+)) 3 non-catalytic subunit beta)
- Nme2 (NME/NM23 nucleoside diphosphate kinase 2)
- Cpt1b (carnitine palmitoyltransferase 1B)
- Hadh (hydroxyacyl-CoA dehydrogenase)
- Pfkm (phosphofructokinase, muscle)
- Aldh2 (aldehyde dehydrogenase 2 family member)
- Dync1h1 (dynein cytoplasmic 1 heavy chain 1)
- Coq8a (coenzyme Q8A)
- Hsdl2 (hydroxysteroid dehydrogenase like 2)
- Hbb-bs (hemoglobin, beta adult s chain)
- Dlst (dihydrolipoamide S-succinyltransferase)
- Slc25a12 (solute carrier family 25 member 12)
- Hsd17b10 (hydroxysteroid (17-beta) dehydrogenase 10)
- Eef2 (eukaryotic translation elongation factor 2)
- Slc25a5 (solute carrier family 25 member 5)
- Hspa5 (heat shock protein family A (Hsp70) member 5)
- H1f4 (H1.4 linker histone, cluster member)
- Idh3a (isocitrate dehydrogenase (NAD(+)) 3 catalytic subunit alpha)
- Prdx2 (peroxiredoxin 2)
- Ckb (creatine kinase B)
- Aifm1 (apoptosis inducing factor, mitochondria associated 1)
- Ndufa6 (NADH:ubiquinone oxidoreductase subunit A6)
- Ndufa13 (NADH:ubiquinone oxidoreductase subunit A13)
- Park7 (Parkinsonism associated deglycase)
- Uqcrfs1 (ubiquinol-cytochrome c reductase, Rieske iron-sulfur polypeptide 1)
- Ak1 (adenylate kinase 1)
- Hist2h4a-5
- Pccb (propionyl-CoA carboxylase subunit beta)
- Tubb4b (tubulin, beta 4B class IVb)
- Ndufs3 (NADH:ubiquinone oxidoreductase core subunit S3)
- Atp5pf (ATP synthase peripheral stalk subunit F6)
- Ndufa10 (NADH:ubiquinone oxidoreductase subunit A10)
- Prdx6 (peroxiredoxin 6)
- Vcp (valosin-containing protein)
- Serpina3l (serine (or cysteine) peptidase inhibitor, clade A, member 3L)
- Vdac3 (voltage-dependent anion channel 3)
- Ivd (isovaleryl-CoA dehydrogenase)
- Glud1 (glutamate dehydrogenase 1)
- Echs1 (enoyl-CoA hydratase, short chain 1)
- Eci2 (enoyl-CoA delta isomerase 2)
- Sdhb (succinate dehydrogenase complex iron sulfur subunit B)
- Cltc (clathrin heavy chain)
- Hspe1 (heat shock protein family E (Hsp10) member 1)
- Ndufa8 (NADH:ubiquinone oxidoreductase subunit A8)
- Serpina1 (serpin family A member 1)
- Hsp90ab1 (heat shock protein 90 alpha family class B member 1)
- Acsf2 (acyl-CoA synthetase family member 2)
- Akr1b1 (aldo-keto reductase family 1 member B1)
- Atp1a1 (ATPase Na+/K+ transporting subunit alpha 1)
- Prdx5 (peroxiredoxin 5)
- Prdx3 (peroxiredoxin 3)
- Fabp4 (fatty acid binding protein 4)
- Cpt2 (carnitine palmitoyltransferase 2)
- Pgam1 (phosphoglycerate mutase 1)
- Agl (amylo-alpha-1,6-glucosidase and 4-alpha-glucanotransferase)
- Ttn (titin)
- Atp5mf (ATP synthase membrane subunit f)
- Vcl (vinculin)
- Eci1 (enoyl-CoA delta isomerase 1)
- Pebp1 (phosphatidylethanolamine binding protein 1)
- Pzp2 (PZP alpha-2-macroglobulin like 2)
- Casq2 (calsequestrin 2)
- Gatd3a (glutamine amidotransferase class 1 domain containing 3A)
- Atp5me (ATP synthase membrane subunit e)
- Tuba4a (tubulin, alpha 4A)
- Acadm (acyl-CoA dehydrogenase medium chain)
- Lrpprc (leucine-rich pentatricopeptide repeat containing)
- Cox5b (cytochrome c oxidase subunit 5B)
- Trim72 (tripartite motif containing 72)
- Nipsnap2 (nipsnap homolog 2)
- Ech1 (enoyl-CoA hydratase 1)
- Vdac2 (voltage-dependent anion channel 2)
- Pgm1 (phosphoglucomutase 1)
- Slc25a13 (solute carrier family 25 member 13)
- Cox6c (cytochrome c oxidase subunit 6C)
- Ndufs2 (NADH:ubiquinone oxidoreductase core subunit S2)
- Ywhae (tyrosine 3-monooxygenase/tryptophan 5-monooxygenase activation protein, epsilon)
- Ndufa9 (NADH:ubiquinone oxidoreductase subunit A9)
- Naca (nascent polypeptide associated complex subunit alpha)
- Pygb (glycogen phosphorylase B)
- Suclg1 (succinate-CoA ligase GDP/ADP-forming subunit alpha)
- Phb1 (prohibitin 1)
- Suclg2 (succinate-CoA ligase GDP-forming subunit beta)

Genes annotated directly: confidence 2, Cardiac proteome (348):
Ndufb10, Slc25a31, Slc8a1, Tst, Fahd2a, Map4, Grpel1, Cfl1, Hspa4, Acad10, Anxa1, Ndufs4, Hibch, Dpysl2, P4hb, Opa1, Gfm1, Rpl18, Slc25a20, Npepps, Wdr1, Cavin2, Rpl7, Ywhah, Vim,
Sntb1, Ehd2, Nampt, Cct3, Pfn1, Dnpep, Bsg, Atp1b1, Mtch2, Tagln2, Rpsa, Actb, Lmna, Ak3, Hnrnpu, Itgb1, Lamc1, Txnrd2, Prkar2a, Ywhaz, LOC103689947, Tpt1, LOC100910370, Aldh1a1, Psmc2,
Hrc, Sod1, Canx, Lamb1, Cct7, Dmd, Dnm1l, Afg3l2, Dysf, Psmd2, Mccc2, Gpd1, Fgb, Bcat2, Ptgr2, Cavin4, Ptges2, C4b, Psmc4, Psap, Pdia6, Ndufa5, Lama4, Oat, Ndufb9,
Eef1d, Arf1, Slc25a11, Hibadh, Mylk3, Tnni3, Jph2, H2ac12, Acad9, Ndufa12, Mpc2, Cyb5b, Myl2, Cox6a1, Gys1, Hint2, Uba1, Crip2, Dst, Rps3, Lap3, Mlycd, Maoa, Rpl3l, Kpnb1,
LOC684762-5, Ca2, Coq5, Actn2, Apool, Psma6, Hsd17b4, Mif, Atp5f1d, Timm13, Hnrnpa2b1, Trap1, Rtn4, Rps8, Akr1c8, Tns1, Samm50, Aprt, Tln2, Aldh7a1, Gdi1, Fetub, Tubb5, Mpst, Cox6a2,
Fermt2, Cct4, Acsf3, Ndufc2, Coq3, Cdh13, Atic, Nid1, Cyc1, Rpl6, Dbi, Slc40a1, Aldh9a1, Smyd1, Fhl1, Me3, Idh3g, Sgca, Eif4a2, Rplp0, Rpl4, Lama2, Unc45b, Macrod1, Flnc,
Rtn4ip1, Ndufs5-ps2, Cct2, Itih4, Ctnna1, Ndufb4, Anxa3, Nebl, Gda, Letm1, Cmya5, Ndufa7, Ndufb7, Cp, Kgd4, Rps4x-2, Cyb5r3, H2ax, Tmsb4x, Uqcrq, Eef1a1, Hsp90b1, Apoa4, Psmc3, Pcmt1,
Cct8, Blvrb, Ephx2, Ppa2, Spta1, Chchd3, Tpp2, Gdi2, Lonp1, Ndufa2, Gstk1, M0R8M9_RAT, Ywhag, Serpinc1, Ehd1, Hpx, Ndufab1, Or13p9, Idh1, Prkar1a, Ndufb5, Gcdh, Slc4a1, Dglucy, Reep5,
Cstf2t, Ddt, Pdk1, Hnrnpk, Adsl, Bzw2, Castor1, Hhatl, Calm1, Tnnt2, Jup, Pdk2, Bckdhb, Clic4, Serpina3c, Vapa, Stip1, Myl10, Txn1, Ctsd, Fgg, Cct5, Arhgdia, Prdx1, Pdlim1,
Kif5b, Cluh, Ndufa11, Pdhx, Calr, Afm, Zbtb8os, Apoe, Cct6a, Cd36, Dsp, Anxa5, Plec, Hint1, Ehd4, Bdh1, Mmut, Acy1, ENSRNOP00000067503, Eprs1, Ndufb6, Flna, Ola1, Aco1, Hk2,
Speg, Rab1b, Sptbn1, Aldh5a1, Cand1, Ak2, Esd, Fga, Ppp2r1a, Ddah1, Mccc1, Rpl7a, Smurf1, Hspg2, Dstn, Hba-a1, Hk1, Sod2, Obscn, Dbt, Glo1, Lmnb1, Tnnc1, Slmap, Hspb2,
Eif5a, Atp5if1, Fhl2, Psme1, Pdgfrb, Cox7c, Ak4, Rps27a, Gpx1, Hspb1, Actn4, Msn, Uqcrh, Pdia3, mt-Nd5, Cat, Vars1, Iffo2, Ugp2, Plin4, Anxa2, Apoa1, Fam162a, Eef1g, Acot13,
Hprt1, LOC102555453, Dag1, Timm44, Cbr1l2, Gyg1, Cfl2, Ahsg, Acacb, Des, Atad1, Tcp1, Dhrs4, Coq9, Cav1, Prkaca, Lgals1, Ndufs7, Tuba1a, Gstp1, Hp, Pmpca, Bckdha, Hsp90aa1-ps17, Ndufb3,
Csrp3, Acot9, Rps3a, Nit2, Ppif, Coq6, Ndufb11, Rab11b, Ndufb8, Auh, Ndufs8, C1qbp, Atp5f1e, Pdlim5, Pitrm1, LOC679739-2, Ccdc63, Rplp2l2, Anxa11, Rmdn1, Gc, Adss1, Tpm1

Genes annotated directly: confidence 5, Cardiac proteome (37):
- Mdh2 (malate dehydrogenase 2)
- Cs (citrate synthase)
- Acadl (acyl-CoA dehydrogenase, long chain)
- Got2 (glutamic-oxaloacetic transaminase 2)
- Ldhb (lactate dehydrogenase B)
- Acadvl (acyl-CoA dehydrogenase, very long chain)
- Atp2a2 (ATPase sarcoplasmic/endoplasmic reticulum Ca2+ transporting 2)
- Pkm (pyruvate kinase M1/2)
- Hba1
- Myom2 (myomesin 2)
- Atp5f1a (ATP synthase F1 subunit alpha)
- Hbbl1 (hemoglobin subunit beta like 1)
- Gapdh (glyceraldehyde-3-phosphate dehydrogenase)
- Uqcrc2 (ubiquinol cytochrome c reductase core protein 2)
- Nnt (nicotinamide nucleotide transhydrogenase)
- Slc25a4 (solute carrier family 25 member 4)
- Ckm (creatine kinase, M-type)
- Aco2 (aconitase 2)
- Fabp3 (fatty acid binding protein 3)
- Ogdh (oxoglutarate dehydrogenase)
- Acaa2 (acetyl-CoA acyltransferase 2)
- Pygm (glycogen phosphorylase, muscle associated)
- Mybpc3 (myosin binding protein C3)
- Actc1 (actin, alpha, cardiac muscle 1)
- Mb (myoglobin)
- Hspd1 (heat shock protein family D (Hsp60) member 1)
- Myh6 (myosin heavy chain 6)
- Aldoa (aldolase, fructose-bisphosphate A)
- Atp5f1b (ATP synthase F1 subunit beta)
- Ldha (lactate dehydrogenase A)
- Ndufs1 (NADH:ubiquinone oxidoreductase core subunit S1)
- Tf (transferrin)
- Pgk1 (phosphoglycerate kinase 1)
- Hadha (hydroxyacyl-CoA dehydrogenase trifunctional multienzyme complex subunit alpha)
- Idh2 (isocitrate dehydrogenase (NADP(+)) 2)
- Hadhb (hydroxyacyl-CoA dehydrogenase trifunctional multienzyme complex subunit beta)
- Alb (albumin)

Genes annotated directly: confidence 4, Cardiac proteome (40):
Acat1, Acsl1, Ahnak, Aldh6a1, Anxa6, Atp5pb, Atp5po, C3, Cryab, D4A5L9_RAT, Dlat, Dld, Eef1a2, Eno3, Etfa, Etfb, Etfdh, Fh, Got1, Hspa9, Immt, M0R5J4_RAT, M0RCB1_RAT, Mdh1, Mug1,
Myom1, Ndufv1, Oxct1, Pdha1l1, Pdhb, Ryr2, Sdha, Slc25a3, Srl, Sucla2, Taf3, Tpi1, Tufm, Uqcrc1, Vdac1

Identifier: BTO:0001629
Parent terms: part of heart ventricle
